tRNA pseudouridine(13) synthase activity
Escherichia coli K-12, Gene Ontology annotations

Catalysis of the reaction: uridine(13) in tRNA = pseudouridine(13) in tRNA.

Identifier: GO:0160150
Parent terms: is a tRNA pseudouridine synthase activity
Aspect: molecular function
Evidence codes: IEA electronic annotation

Genes annotated directly (1):
- truD (tRNA pseudouridine(13) synthase): enables, IEA
